Phenotype: abolished histone H3-K9 trimethylation at centromere inner repeat during vegetative growth
Species: Schizosaccharomyces pombe
Database: PomBase single-locus phenotype annotations
Description: A cellular process phenotype observed in the vegetative growth phase of the life cycle in which trimethylation of lysine at position 9 of histone H3 in centromere inner repeat regions does not occur.
Identifier: FYPO:0006813
Synonyms: abolished histone H3 K9 trimethylation at centromere inner repeat during vegetative growth; abolished histone H3-K9 trimethylation at centromere imr during vegetative growth; abolished histone H3-K9 trimethylation at centromere inner repeat region during vegetative growth; abolished histone H3K9me3 at centromere inner repeat during vegetative growth; abolished histone lysine H3 K9 trimethylation at centromere inner repeat during vegetative growth; histone H3-K9 trimethylation abolished at centromere inner repeat during vegetative growth
Parent terms: is a abolished histone H3-K9 trimethylation at centromere during vegetative growth

Genes whose perturbation gives this phenotype (1):
- clr4 (histone lysine H3-K9 methyltransferase (Suv39) Clr4): clr4-set (amino_acid_mutation, Not assayed or wild type, Chromatin immunoprecipitation experiment) PMID:30652128; clr4delta (deletion, Chromatin immunoprecipitation experiment) PMID:30652128
